# Fc-epsilon receptor signaling pathway

Organism: Mus musculus
Source: Gene Ontology annotations
Aspect: biological process
Evidence codes: IBA biological aspect of ancestor; IEA electronic annotation; IMP mutant phenotype; ISO sequence orthology

The series of molecular signals initiated by the binding of the Fc portion of immunoglobulin E (IgE) to an Fc-epsilon receptor on the surface of a target cell, and ending with the regulation of a downstream cellular process, e.g. transcription. The Fc portion of an immunoglobulin is its C-terminal constant region.

Genes annotated directly (5):
- Fcer1a (Fc receptor, IgE, high affinity I, alpha polypeptide): involved in, IEA
- Fcer1g (Fc receptor, IgE, high affinity I, gamma polypeptide): involved in, IBA; IEA; ISO
- Fcer2a (Fc receptor, IgE, low affinity II, alpha polypeptide): involved in, IEA
- Fcgr4 (Fc receptor, IgG, low affinity IV): involved in, IEA
- Fer (FER tyrosine kinase): involved in, IMP PMID:12192036; IBA

Further genes annotated to more specific terms (1):
- Nr4a3 (nuclear receptor subfamily 4, group A, member 3)

Identifier: GO:0038095
Synonyms: Fc-epsilon receptor signalling pathway
Parent terms: is a Fc receptor signaling pathway
Child terms with annotated genes: positive regulation of mast cell activation by Fc-epsilon receptor signaling pathway (1)
